Trigeminal Neuralgia
Homo sapiens, Enrichr library GeDiPNet 2023

Set type: genes associated with a disease
Resource: http://gedipnet.bicnirrh.res.in/

Genes (17):
- AIF1 (allograft inflammatory factor 1)
- CALCA (calcitonin related polypeptide alpha)
- FOS (Fos proto-oncogene, AP-1 transcription factor subunit)
- GFAP (glial fibrillary acidic protein)
- GRIN1 (glutamate ionotropic receptor NMDA type subunit 1)
- IL1B (interleukin 1 beta)
- MAPK1 (mitogen-activated protein kinase 1)
- MAPK3 (mitogen-activated protein kinase 3)
- MAPK8 (mitogen-activated protein kinase 8)
- MAPK9 (mitogen-activated protein kinase 9)
- NF2 (NF2, moesin-ezrin-radixin like (MERLIN) tumor suppressor)
- PDGFB (platelet derived growth factor subunit B)
- PRKCG (protein kinase C gamma)
- PRNP (prion protein (Kanno blood group))
- SMARCB1 (SWI/SNF related BAF chromatin remodeling complex subunit B1)
- SUFU (SUFU negative regulator of hedgehog signaling)
- TNF (tumor necrosis factor)
